Disease: mitochondrial DNA depletion syndrome 17
Species: Saccharomyces cerevisiae S288C
Database: Alliance of Genome Resources disease annotations
Description: A mitochondrial DNA depletion syndrome characterized by childhood onset of encephalopathy, stroke-like episodes, lactic acidosis, hypocitrullinemia, and multiple mitochondrial oxidative phosphorylation deficiencies that has material basis in homozygous mutation in the MRM2 gene on chromosome 7p22.3. Phenotype is similar to MELAS syndrome.
Identifier: DOID:0070448
Synonyms: MRM2-related condition; MTDPS17
Parent terms: is a autosomal recessive disease; is a mitochondrial DNA depletion syndrome
Evidence codes: IEA electronic annotation

Associated genes (1):
- MRM2 (21S rRNA (uridine2791-2'-O) methyltransferase): implicated via orthology, IEA based on MRM2 (Hsa), Mrm2 (Dme)
